resistance to chemicals: increased (tetraethylammonium chloride)
Saccharomyces cerevisiae S288C, Saccharomyces Genome Database phenotype annotations

Parent terms: is a resistance to chemicals: increased

Genes whose perturbation gives this phenotype (1):
- SPO21 (Spo21p): null, large-scale survey PMID:10407277
